Organism: Caenorhabditis elegans
Source: WormEnrichr library Coexpression Predicted GO Biological Process 2018
Set type: genes predicted for the term from their co-expression with genes already linked to it

Genes (109):
ags-3 sex-1 lin-32 rnp-2 hlh-14 unc-62 rnst-2 immp-1 F54E7.9 hel-1 hpr-9 unc-84 C33A11.2 dhcr-7 tiar-1 gna-1 ain-1 xnp-1 unc-61 cdt-1 sox-2 pig-1 mdt-10 fcd-2 lsy-12
vab-23 kal-1 nfyb-1 flh-2 cebp-2 sorf-1 plr-1 let-60 ksr-1 mls-2 pola-1 atg-5 elof-1 scc-1 cdc-14 snr-3 tsp-21 dpy-27 sld-5 wrm-1 ceh-38 epc-1 sam-4 pbrm-1 goa-1
cdl-1 ced-4 hmg-1.1 let-19 top-1 sys-1 let-607 ekl-4 ceh-16 cya-1 mbk-2 let-418 afd-1 brc-1 Y54E10A.10 unc-130 hpl-1 mix-1 cic-1 cht-1 pro-1 Y41E3.8 ceh-13 lnp-1 mnm-2
spdl-1 casc-3 lsy-2 cst-1 madf-2 sek-3 R04A9.7 arx-6 ergi-1 his-72 unc-59 vhl-1 bet-1 pha-4 mig-13 exc-4 Y17G7B.18 ceh-27 scc-3 cec-4 arx-3 C56E6.2 hcp-6 cks-1 gfl-1
mes-4 lin-40 dhhc-1 rabr-1 hmg-1.2 sel-12 ceh-30 daf-25 dpff-1

Set: regulation of DNA endoreduplication (GO:0032875)
